Organism: Homo sapiens
Source: Harmonizome dataset GO Biological Process Annotations 2025
Set type: biological process
Association: gene-biological process associations from curated gene annotations
Measurement: association by literature curation

Genes (27):
- AKT1S1 (AKT1 substrate 1)
- AMOT (angiomotin)
- ARHGAP35 (Rho GTPase activating protein 35)
- ARHGAP5 (Rho GTPase activating protein 5)
- CAV3 (caveolin 3)
- DEPTOR (DEP domain containing MTOR interacting protein)
- EDN1 (endothelin 1)
- EZR (ezrin)
- LAMTOR4 (late endosomal/lysosomal adaptor, MAPK and MTOR activator 4)
- LAMTOR5 (late endosomal/lysosomal adaptor, MAPK and MTOR activator 5)
- LARS1 (leucyl-tRNA synthetase 1)
- MSN (moesin)
- MTOR (mechanistic target of rapamycin kinase)
- MTPN (myotrophin)
- NHERF1 (NHERF family PDZ scaffold protein 1)
- PLEK (pleckstrin)
- PRR16 (proline rich 16)
- PTEN (phosphatase and tensin homolog)
- RAP1GAP2 (RAP1 GTPase activating protein 2)
- RARG (retinoic acid receptor gamma)
- RDX (radixin)
- RHOA (ras homolog family member A)
- RNASE1 (ribonuclease A family member 1, pancreatic)
- RPTOR (regulatory associated protein of MTOR complex 1)
- VAV1 (vav guanine nucleotide exchange factor 1)
- VAV2 (vav guanine nucleotide exchange factor 2)
- VAV3 (vav guanine nucleotide exchange factor 3)

Gene list: regulation of cell size
Any process that modulates the size of a cell. (Gene Ontology, GO_0008361)
Link: http://amigo.geneontology.org/amigo/term/GO:0008361
